Gene list: HP_FURROWED_TONGUE
Species: Homo sapiens
Database: MSigDB 2026.2.Hs, Human Phenotype Ontology
Description: Furrowed tongue. Accentuation of the grooves on the dorsal surface of the tongue. [PMID:19125428]
Exact source: HP:0000221

Members (35):
B9D1 B9D2 CC2D2A CEP290 CSPP1 ECEL1 GJB2 GPC3 HNRNPK IL36RN INSR KDM5C KRT6A MED25 MKS1 PIK3CA PTEN RAB3GAP1 RAB3GAP2 RERE RPGRIP1 RPGRIP1L RPS6KA3 SLC39A4 SOX5
SREBF1 TCTN1 TCTN2 TCTN3 TMEM107 TMEM216 TMEM231 TMEM237 TMEM67 TXNDC15
